adult serotonergic ADMP neuron
Drosophila melanogaster, Alliance of Genome Resources curated wild-type expression

Adult serotonergic neuron whose cell body is located in the anterior dorsomedial protocerebrum. There is one of these cells per hemisphere.

Identifier: FBbt:00047326
Synonyms: adult serotonergic anterior dorsomedial protocerebrum neuron; adult serotonergic DP neuron; serotonergic dorsal protocerebrum neuron
Parent terms: is a supraesophageal ganglion neuron; is a adult serotonergic neuron; is a adult CNS neuron

Genes expressed here (1):
- Trhn (Tryptophan hydroxylase neuronal): (adult stage, in situ reporter) PMID:27936023
